Organism: Homo sapiens
Source: Harmonizome dataset CTD Gene-Chemical Interactions
Set type: chemical
Association: gene-chemical associations by manual literature curation
Measurement: association by literature curation

Genes (8):
- BAX (BCL2 associated X, apoptosis regulator)
- BCL2 (BCL2 apoptosis regulator)
- BCL2L1 (BCL2 like 1)
- CCND1 (cyclin D1)
- IL6 (interleukin 6)
- PTPN6 (protein tyrosine phosphatase non-receptor type 6)
- SRC (SRC proto-oncogene, non-receptor tyrosine kinase)
- VEGFA (vascular endothelial growth factor A)

Set: N'-(11H-indolo(3,2-c)quinolin-6-yl)-N,N-dimethylethane-1,2-diamine
Link: http://ctdbase.org/detail.go?type=chem&acc=C524250
